# PMC3037747__F2

Organism: Homo sapiens
Source: Harmonizome dataset PFOCR Pathway Figure Associations 2024
Set type: pathway
Association: protein-pathway associations extracted from figures in published literature
Measurement: association by literature curation

Cyclin D1, at the center of MCL pathogenesis (Pathway Figure Optical Character Recognition, )

Genes (8):
CCND1 CDK4 MTOR CDK6 GSK3B ATM CDK2 CDT1

Study: PMC3037747
Link: https://pfocr.wikipathways.org/figures/PMC3037747__F2.html
